# epigenome

Organism: Homo sapiens
Source: Harmonizome dataset GeneRIF Biological Term Annotations
Set type: biological term
Association: gene-biological term associations from literature-supported statements describing functions of genes
Measurement: association by literature curation

Genes (14):
ASXL1, CASP8, DGCR6, DGCR6L, DNMT3B, EZH2, GATA6, IDH1, IDH2, MEST, MGMT, TDG, TET2, TP53
